# absent ventral tubercle of atlas

Organism: Mus musculus
Source: Mouse Genome Informatics, Mammalian Phenotype annotations of single-gene genotypes

absence of the conical ventral projection on the arch of the atlas

Genes whose perturbation gives this phenotype (1):
- Nkx3-2 (NK3 homeobox 2): Nkx3-2<tm1Tno>/Nkx3-2<tm1Tno> PMID:10886375

Identifier: MP:0010731
Parent terms: is a abnormal ventral tubercle of atlas morphology
